increased neural tube apoptosis
Mus musculus (genes given as human orthologs), Harmonizome dataset MPO Gene-Phenotype Associations

increase in the number of cells of the neural tube undergoing programmed cell death (Mammalian Phenotype Ontology, MP_0012505)

Link: http://www.informatics.jax.org/searches/Phat.cgi?id=MP:0012505
Set type: phenotype
Association: gene-phenotype associations from phenotyping studies of knockout mice
Measurement: association by various assays depending on phenotype

Genes (21):
- NCSTN (nicastrin)
- KRAS (KRas proto-oncogene, GTPase)
- HLA-DOA (major histocompatibility complex, class II, DO alpha)
- ATP2C1 (ATPase secretory pathway Ca2+ transporting 1)
- TULP3 (TUB like protein 3)
- APH1A (aph-1A gamma-secretase subunit)
- ENPP2 (ectonucleotide pyrophosphatase/phosphodiesterase 2)
- GJC1 (gap junction protein gamma 1)
- PAX3 (paired box 3)
- AMBRA1 (autophagy and beclin 1 regulator 1)
- KAT14 (lysine acetyltransferase 14)
- TCOF1 (treacle ribosome biogenesis factor 1)
- RAD54L2 (RAD54 like 2)
- KDM2B (lysine demethylase 2B)
- HSD17B7 (hydroxysteroid 17-beta dehydrogenase 7)
- VCL (vinculin)
- BRD2 (bromodomain containing 2)
- DPH3 (diphthamide biosynthesis 3)
- ICMT (isoprenylcysteine carboxyl methyltransferase)
- DAXX (death domain associated protein)
- LMO4 (LIM domain only 4)
